# CAL27 UPPER AERODIGESTIVE TRACT TenPx31

Organism: Homo sapiens
Source: Enrichr library CCLE Proteomics 2020
Set type: proteins with high abundance in a cell line or tissue by mass spectrometry
Resource: https://portals.broadinstitute.org/ccle

Genes (350):
ACKR3, ACTL6A, ACTR5, ACVR1B, ADA2, AGGF1, AHDC1, AMER1, ARL14EP, ARVCF, ASB7, ATF2, ATF7IP, B4GALT2, B4GALT5, BANP, BBX, BCAS2, BCL11A, BDP1, BICRA, BRMS1, C16orf96, C1R, C1RL,
C3orf52, CACHD1, CACNA1C, CAPN8, CARD17P, CAT, CBLL1, CCDC120, CCDC144A, CCDC85B, CCNK, CD14, CD2BP2, CD40, CD47, CD69, CDC42SE2, CDC50B, CDC5L, CDCA7L, CDH5, CDT1, CEBPD, CELF1, CERS4,
CFB, CLMB, CLSTN2, CNOT7, CNTROB, COL17A1, CSAD, CSNK2B, CSTF2, CTNND2, CX3CL1, CYCS, CYP1A1, DAXX, DBX1, DDIT3, DENND1B, DLL1, DNTTIP1, DOLPP1, DUSP28, EAPP, EFHC1, EHF, EHMT1,
ELOVL4, EME1, EMSY, ENTPD3, ERAL1, ESPN, ETV6, EXOSC2, EXOSC3, EXOSC4, EXOSC5, EXOSC6, EXOSC8, FAM110A, FAM184B, FAM199X, FAM76B, FAT2, FAT3, FER1L4, FIGN, FMO5, FNBP4, FRMPD3, FST,
FUBP3, GALNT13, GATAD2A, GJB3, GMEB1, GMEB2, GMPS, GNB4, GRHL1, GRM5, GTF2H2, H1-1, HIF1A, HMG20A, HMGN3, HNRNPF, HNRNPK, HRAS, HSCB, HSPB7, IKBKE, IKZF5, IL1A, IL33, IL4R,
INHBA, IRF1, ISY1, JADE2, JPH1, JUND, KANSL1, KCNJ15, KCNK6, KCTD12, KIF26B, KLHL21, KLK8, KREMEN2, KRT3, LAMA2, LCOR, LDLRAD3, LETMD1, LIAS, LMNB2, LMOD1, LRRC1, MAD1L1, MAFF,
MAFG, MAGEA4, MALSU1, MAOA, MARK4, MATN3, MAU2, MBD3, MED10, MED25, MED4, METTL17, METTL4, MICALL2, MICB, MIER2, MILR1, MISO1, MNAT1, MNT, MPEG1, MPND, MRPS35, MSANTD3, MTRF1L,
N4BP2L2, NAB1, NABP1, NCBP2, NDRG2, NDST2, NDUFA12, NEU3, NFS1, NFYC, NHSL1, NLRC5, NOL8, NOLC1, NPR2, NRIP1, NSD1, NSMCE3, NTNG1, NUFIP1, NUP37, NUP54, OLR1, OVOL2, PABPN1,
PALS2, PARP2, PCDHA13, PCDHGB1, PCGF6, PCSK9, PDHX, PERP, PHF10, PHLDA2, PHOX2B, PI3, PIEZO2, PIP4P1, PLD6, PLG, PML, POLE2, POLR1C, POLR1G, POLR2G, POLR3F, PPP1R26, PRICKLE2, PRPF19,
PRR14L, PRSS22, PSMB3, PSPC1, PTBP2, PTGDS, PTGES2, QSER1, QTGAL, RAC1, RAE1, RAI1, RANBP17, RBM10, RBM14, RBM45, RCC1, RCE1, REXO4, RFC4, RIOX2, RNASE3, RNF19A, RNF5, RNF6,
RPP21, RPP25L, RPRD1B, RSL24D1, SAA1, SAMTOR, SART1, SDHAF2, SELENOT, SERPINB13, SF3A1, SF3B4, SF3B5, SF3B6, SHC3, SIX4, SLC16A4, SLC18B1, SLC2A6, SLX9, SMARCD1, SNAPC2, SNAPC3, SNAPC4, SNAPC5,
SNRNP40, SNRPA1, SNRPD2, SOD2, SOX15, SP140L, SPOPL, SPOUT1, SPRR1A, SPRR1B, SPTY2D1, STX17, SUMO1, SUPT20H, SUSD6, SYDE2, TAF5L, TAF9, TASP1, TBC1D32, TCF20, TCF7L2, TCOF1, TFAP2A, TFAP2C,
TGIF1, THOC6, TIAL1, TLE1, TM2D3, TMEM26, TMEM33, TMEM40, TMEM45A, TNFAIP1, TOPBP1, TPBG, TRANK1, TRIM39, TRIM44, TRMO, TRMT61A, TSKU, TSPYL1, TSPYL2, TTLL5, UQCC6, USP42, UTP23, VAPB,
WDR5, WDR83, WDR89, WFDC2, WTAP, WTIP, XBP1, XTBD1, YES1, ZBTB7A, ZC3H14, ZCCHC9, ZFAT, ZGPAT, ZMYM2, ZNF142, ZNF337, ZNF341, ZNF419, ZNF462, ZNF513, ZNF597, ZNF776, ZNF812P, ZNHIT3
